Gene list: HP_DUPLICATED_COLLECTING_SYSTEM
Species: Homo sapiens
Database: MSigDB 2026.2.Hs, Human Phenotype Ontology
Description: Duplicated collecting system. A duplication of the collecting system of the kidney, defined as a kidney with two (instead of, normally, one) pyelocaliceal systems. The pyelocaliceal system is comprised of the renal pelvis and calices. The duplicated renal collecting system can be associated with a single ureter or with double ureters. In the latter case, the two ureters empty separately into the bladder or fuse to form a single ureteral orifice. [https://orcid.org/0000-0002-0736-9199]
Exact source: HP:0000081

Members (27):
FANCC OTUD5 FANCE TELO2 JAG1 TNXB IARS1 LAMC2 FANCA PIGL PAN2 SHOC2 LAMB3 WSB2 COL18A1 PIGA KMT2D EMILIN1 KDM6A FANCD2 MED16 POGZ MAPK1 DHCR7 PSMC1
LAMA3 TP63
